GO0050853 b cell receptor signaling pathway
Homo sapiens, miEAA, miRWalk GO mature

microRNAs (69):
- hsa-miR-92a-3p
- hsa-miR-153-3p
- hsa-miR-10b-5p
- hsa-miR-10a-5p
- hsa-miR-16-5p
- hsa-let-7c-5p
- hsa-miR-451a
- hsa-miR-365a-3p
- hsa-miR-222-3p
- hsa-miR-192-5p
- hsa-miR-125b-5p
- hsa-miR-98-5p
- hsa-miR-200b-3p
- hsa-miR-122-5p
- hsa-miR-181d-5p
- hsa-let-7a-5p
- hsa-miR-29b-3p
- hsa-miR-34b-3p
- hsa-miR-15b-5p
- hsa-miR-17-5p
- hsa-miR-335-5p
- hsa-miR-615-3p
- hsa-miR-181c-5p
- hsa-miR-200c-3p
- hsa-miR-195-5p
- hsa-miR-193b-3p
- hsa-miR-20a-5p
- hsa-miR-34a-5p
- hsa-miR-136-5p
- hsa-miR-296-5p
- hsa-miR-7-5p
- hsa-miR-99b-3p
- hsa-miR-184
- hsa-miR-29c-3p
- hsa-miR-182-5p
- hsa-miR-375-3p
- hsa-miR-204-5p
- hsa-miR-181b-5p
- hsa-miR-331-3p
- hsa-miR-1-3p
- hsa-miR-34b-5p
- hsa-miR-346
- hsa-miR-32-5p
- hsa-miR-148a-3p
- hsa-miR-96-5p
- hsa-miR-103a-3p
- hsa-miR-143-3p
- hsa-miR-429
- hsa-miR-21-5p
- hsa-miR-93-5p
- hsa-miR-149-5p
- hsa-miR-449a
- hsa-miR-34c-5p
- hsa-miR-29a-3p
- hsa-miR-26b-5p
- hsa-miR-124-3p
- hsa-miR-196b-5p
- hsa-miR-155-5p
- hsa-miR-181a-5p
- hsa-miR-215-5p
- hsa-let-7b-5p
- hsa-miR-15a-5p
- hsa-miR-590-3p
- hsa-miR-24-2-5p
- hsa-miR-769-5p
- hsa-miR-186-5p
- hsa-miR-630
- hsa-miR-30a-5p
- hsa-miR-223-3p
